# EHEB

Organism: Homo sapiens
Source: Harmonizome dataset CCLE Cell Line Gene CNV Profiles
Set type: cell line
Association: gene-cell line associations by copy number variation of gene across cell lines
Measurement: copy number variation by microarray

Human chronic B cell leukemia cell line;established from the peripheral blood of a 69-year-old woman with B-CLL (chronic lymphocytic leukemia) prior treatment by EBV-transformation in 1988; cell line may represent rather a B-lymphoblastoid cell line than a bona fide B-CLL cell line. (BRENDA Tissue and Enzyme Source Ontology, BTO_0003276)

High copy number (5):
MBD5, LOC285074, BIN1, FAM86B2, FAM86B1

Low copy number (21):
SPAG1, SYNGAP1, ARHGAP6, NOMO2, RPS6KA6, DNAH5, SPACA7, SPMIP2, SUMF1, ADGRL3, ZNF132, ADAMTS3, IL4I1, NUP62, ECE1, SOX5, TAS2R43, SVIL, DLG2, LRFN2, PRH1-PRR4
